MTG1
Homo sapiens, Harmonizome dataset Pathway Commons Protein-Protein Interactions

mitochondrial ribosome-associated GTPase 1.  (NCBI Entrez Gene Database, 92170)

Link: http://www.ncbi.nlm.nih.gov/gene/92170
Set type: interacting protein
Association: protein-protein associations from low-throughput or high-throughput protein-protein interaction data
Measurement: association by data aggregation

Genes (224):
MRRF, ECI1, POLRMT, PUS1, MRPL16, METTL17, MRPL21, SLC25A12, TOP1, MRPL32, VARS2, PMPCA, GLUD1, MRPS24, AGK, MTIF2, MRPL20, NOA1, MMAB, ATP5F1B, MTPAP, SLIRP, CLPX, AARS2, PNPT1,
VDAC1, MRPS6, MALSU1, MRPL49, NDUFAF3, MRPL51, PHB1, TFAM, MRPL55, MRPS7, MRPL28, TARS2, MRPL15, AFG3L2, TEFM, MRPL47, MRPL43, NDUFS1, MRPL24, IGF2BP2, SLC25A6, SDHA, COX4I1, POLDIP2, ACADVL,
ALDH2, FLAD1, ISCA1, NSUN4, PDK3, HARS2, HSPA1B, MCAT, YARS2, ATAD3B, ALDH18A1, TRUB2, MRPS18A, MCU, ATAD3A, DDX28, MRPS15, MRPL10, HDHD5, MRPS21, MRPS34, MRPL54, APP, MRPS30, MRPS9,
SHMT2, PRDX5, ATP5PD, NDUFS3, LONP1, MRPS23, PCCB, FARS2, SUPV3L1, TMLHE, NME4, MRPS28, MRPL14, TWNK, AASS, FASTKD1, MRPS31, IMMT, TIMM21, GTPBP10, PHB2, MRPL22, MRPL37, HSPA9, CHCHD1,
ALDH1B1, MRPS17, MRPL50, RPUSD4, GADD45GIP1, AIFM1, MRPL4, ETFA, MRM3, PUSL1, NIPSNAP1, MTRES1, FASTKD2, RBFA, OXA1L, UQCRC2, SLC25A3, MRPS26, ATP5F1A, MRPL18, MRPS10, GRSF1, SLC25A1, MRPS2, ME2,
PARS2, MRPL48, MRPL58, MRPL39, ERAL1, NDUFS8, RPUSD3, SLC25A5, SLC25A10, MCCC2, DBT, NDUFV1, DAP3, ECH1, SARS2, SLC25A11, ACOT9, ACAD9, MRPL46, STRN4, TFB1M, MRPL13, GLDC, CPT2, ABCB7,
HSD17B10, SFXN1, THNSL1, MRPL2, AP2M1, ATP5MG, DLD, MRPS18B, SLC25A18, MRPL1, PTCD1, MOV10, MRPL3, ERLIN2, MRPS16, LETM1, GRPEL1, LRPPRC, OAT, HK1, TRMT10C, KARS1, NDUFA13, COQ8A, NDUFA9,
ATP5F1C, MRPL40, MRPS25, PRORP, MRPL17, PTCD3, MRPS14, PYCR2, MRPL41, MRPS22, NDUFS2, MRPL44, MRPS5, UQCRC1, PGAM5, PRDX4, MRPL12, RARS2, SLC25A13, MRPL11, MRPS35, HNRNPDL, STOML2, TUFM, UQCRFS1,
MMUT, DHX30, ATP5PB, HSPD1, ALDH1L2, MRPL9, RCC1L, VDAC3, NGRN, DNAJA3, YME1L1, SSBP1, PMPCB, C1QBP, MRPS11, SUCLA2, MRPS27, MRM1, NRF1, MRPL27, MRPL19, PRNP, SLC25A4, HADHA
